GO term: protein O-linked glycosylation
Species: Candida dubliniensis CD36
Database: Gene Ontology annotations
Description: A glycoprotein biosynthetic process starting with the covalent linkage of carbohydrate or carbohydrate derivative unit via a glycosidic bond to the oxygen atom of a serine, threonine, hydroxylysine, hydroxyproline or tyrosine side chain in a protein, which can be further elongated with the sequential addition of sugar units resulting in the formation of a protein O-linked glycan.
Identifier: GO:0006493
Synonyms: protein amino acid O-linked glycosylation
Parent terms: is a glycoprotein biosynthetic process
Aspect: biological process
Evidence codes: IEA electronic annotation

Genes annotated directly (2):
- PMT1 (dolichyl-phosphate-mannose-protein mannosyltransferase): acts upstream of or within, IEA
- PMT5 (putative dolichyl-phosphate-mannose--protein mannosyltransferase): acts upstream of or within, IEA
